Compound: prednisolone
Species: Homo sapiens
Database: DSigDB
Evidence: approved drug, PubChem bioassay activity

Targets (7):
- NR3C2 (nuclear receptor subfamily 3 group C member 2): EC50 2e-06 uM; Ki 0.00029 uM; EC50 0.002 uM; Ki 0.037 uM
- NR3C1 (nuclear receptor subfamily 3 group C member 1): Ki 0.00114 uM; Ki 0.0015 uM; IC50 0.0021 uM; EC50 0.0021 uM
- NFE2L2 (NFE2 like bZIP transcription factor 2): Potency 0.058 uM; Potency 0.0731 uM
- ITGA4 (integrin subunit alpha 4)
- AR (androgen receptor): Ratio Potency (uM) 0.029736 uM; Potency 0.0386 uM; Potency 0.0389 uM; Potency 0.0483 uM
- CFTR (CF transmembrane conductance regulator)
- IL1B (interleukin 1 beta)
